Organism: Saccharomyces cerevisiae
Source: YeastCyc, ConsensusPathDB

Genes (3):
- ILV2 (acetolactate synthase catalytic subunit)
- ILV6 (acetolactate synthase regulatory subunit)
- BDH1 ((R,R)-butanediol dehydrogenase)

Pathway: (R)-acetoin biosynthesis I
